Structure: lip skin
Species: Mus musculus
Database: Alliance of Genome Resources curated wild-type expression
Identifier: EMAPA:37643
Parent terms: part of lip; part of face skin
Child terms with annotated genes: upper lip skin (2); lower lip skin (9)
Aspect: anatomical structure

Genes expressed here (1):
- Mir200c (microRNA 200c): (TS21, RNA in situ) PMID:26864490

Further genes annotated to more specific terms (11):
- Sox10 (SRY (sex determining region Y)-box 10)
- Foxd3 (forkhead box D3)
- Msx2 (msh homeobox 2)
- Krt10 (keratin 10)
- Loricrin (loricrin cornified envelope precursor protein)
- Otx1 (orthodenticle homeobox 1)
- Jtb (jumping translocation breakpoint)
- Krt14 (keratin 14)
- Nkx2-5 (NK2 homeobox 5)
- Krtap13 (keratin associated protein 13)
- Casp14 (caspase 14)
